Organism: Rattus norvegicus
Source: Gene Ontology annotations
Aspect: biological process
Evidence codes: IEA electronic annotation; IGI genetic interaction; ISO sequence orthology

Genes annotated directly (5):
- Cd200 (Cd200 molecule): involved in, IGI with Cd200r1 (part of negative regulation of inflammatory response to antigenic stimulus) PMID:18164423
- Cd200r1 (CD200 receptor 1): involved in, IGI with UniProtKB:P04218 (part of negative regulation of inflammatory response to antigenic stimulus) PMID:18164423
- Emilin1 (elastin microfibril interfacer 1): involved in, IEA; ISO
- Mir128-1 (microRNA 128-1): acts upstream of, ISO
- Mir128-2 (microRNA 128-2): acts upstream of, ISO

Further genes annotated to more specific terms (7):
C5, Cyp19a1, Ddt, Mif, Ptger2, Slamf8, Stap1

GO term: negative regulation of macrophage migration
Any process that stops, prevents or reduces the frequency, rate or extent of macrophage migration.
Identifier: GO:1905522
Synonyms: down regulation of macrophage migration; down-regulation of macrophage migration; downregulation of macrophage migration
Parent terms: is a negative regulation of mononuclear cell migration; is a regulation of macrophage migration
Regulates: negatively regulates macrophage migration
Child terms with annotated genes: negative regulation of macrophage chemotaxis (6); negative regulation of microglial cell migration (2)
